Organism: Rattus norvegicus
Source: Rat Genome Database disease ontology annotations
Evidence codes: IDA direct assay

Genes annotated directly (1):
- Serpine1 (serpin family E member 1): treatment, IDA PMID:26286041

Disease: Vascular Depression
This involves the comorbidity of depression and the association of vascular disease.
Identifier: DOID:9007783
Parent terms: is a depressive disorder
